microRNA set: NONHSAG003533
Species: Homo sapiens
Database: miEAA, NPInter mature

microRNAs (3):
hsa-miR-15b-5p hsa-miR-103a-2-5p hsa-miR-219a-5p
